GOMF_C_TYPE_GLYCEROPHOSPHOLIPASE_ACTIVITY
Homo sapiens, MSigDB 2026.2.Hs, GO molecular function

C-type glycerophospholipase activity

Exact source: GO:0004629

Members (33):
- SGMS2 (sphingomyelin synthase 2)
- PLCZ1 (phospholipase C zeta 1)
- PLCE1 (phospholipase C epsilon 1)
- PLCB2 (phospholipase C beta 2)
- CCL5 (C-C motif chemokine ligand 5)
- PLCH1 (phospholipase C eta 1)
- BDKRB2 (bradykinin receptor B2)
- PLCD3 (phospholipase C delta 3)
- GDPD4 (glycerophosphodiester phosphodiesterase domain containing 4)
- PLCG2 (phospholipase C gamma 2)
- CHRM1 (cholinergic receptor muscarinic 1)
- PLCL2 (phospholipase C like 2)
- PLCL1 (phospholipase C like 1 (inactive))
- PLCB1 (phospholipase C beta 1)
- PLCD4 (phospholipase C delta 4)
- EDNRA (endothelin receptor type A)
- SGMS1 (sphingomyelin synthase 1)
- PLCH2 (phospholipase C eta 2)
- SMPD1 (sphingomyelin phosphodiesterase 1)
- NOTUM (notum, palmitoleoyl-protein carboxylesterase)
- GDPD2 (glycerophosphodiester phosphodiesterase domain containing 2)
- CCR1 (C-C motif chemokine receptor 1)
- PHOSPHO1 (phosphoethanolamine/phosphocholine phosphatase 1)
- CHRM5 (cholinergic receptor muscarinic 5)
- CCR5 (C-C motif chemokine receptor 5)
- PLCB3 (phospholipase C beta 3)
- PDIA3 (protein disulfide isomerase family A member 3)
- GDPD5 (glycerophosphodiester phosphodiesterase domain containing 5)
- PLCD1 (phospholipase C delta 1)
- PLCB4 (phospholipase C beta 4)
- PLCG1 (phospholipase C gamma 1)
- F2RL2 (coagulation factor II thrombin receptor like 2)
- CHRM3 (cholinergic receptor muscarinic 3)
